# obsolete spermidine acetylation

Organism: Xenopus tropicalis
Source: Gene Ontology annotations
Aspect: biological process
Evidence codes: IBA biological aspect of ancestor

OBSOLETE. The modification of spermidine by addition of acetyl groups.

Genes annotated directly (2):
- sat1 (spermidine/spermine N1-acetyltransferase 1): involved in, IBA
- satl1 (spermidine/spermine N1-acetyl transferase like 1): involved in, IBA

Identifier: GO:0032918
